Disease: Williams-Beuren syndrome
Species: Rattus norvegicus
Database: Rat Genome Database disease ontology annotations
Description: A syndrome that is characterized by mild to moderate intellectual disability, a broad forehead, a short nose with a broad tip, full cheeks, and a wide mouth with full lips and difficulty with visual-spatial tasks and has material basis in hemizygous deletion of 1.5 to 1.8 Mb on chromosome 7q11.23.
Identifier: DOID:1928
Synonyms: Beuren syndrome; chromosome 7q11.23 deletion syndrome; chromosome 7q11.23 deletion syndrome, 1.5- to 1.8-MB; Fanconi Schlesinger syndrome; hypercalcemia-supravalvar aortic stenoses; hypercalcemia supravalvar aortic stenosis
Parent terms: is a autosomal dominant disease; is a chromosomal deletion syndrome; is a intellectual disability; is a supravalvular aortic stenosis
Evidence codes: ISO sequence orthology; ISS sequence or structural similarity

Genes annotated directly (15):
- Mlxipl (MLX interacting protein-like): ISO from CTD
- Fkbp6 (FKBP prolyl isomerase family member 6): ISO PMID:9782077
- Ncf1 (neutrophil cytosolic factor 1): ISO PMID:16532385
- Fzd3 (frizzled class receptor 3): ISO PMID:9147651
- Dlg4 (discs large MAGUK scaffold protein 4): ISO from CTD PMID:20952458; ISS from MouseDO
- Eln (elastin): ISO from CTD; ISO PMID:10533027; ISO from ClinVar PMID:10942104; 1 more
- Baz1b (bromodomain adjacent to zinc finger domain, 1B): ISO from ClinVar; ISO from CTD PMID:16448863; ISS from MouseDO
- Eif4h (eukaryotic translation initiation factor 4H): ISO PMID:8812460; ISS from MouseDO
- Gtf2i (general transcription factor II I): ISO from CTD PMID:20007321; ISS from MouseDO
- Bud23 (BUD23, rRNA methyltransferase and ribosome maturation factor): ISO PMID:11978965
- Lat2 (linker for activation of T cells family, member 2): ISO PMID:11003705
- Rcc1l (RCC1 like): ISO PMID:12073013
- Gtf2ird1 (GTF2I repeat domain containing 1): ISO from CTD PMID:20007321; ISS from MouseDO
- Dnajc30 (DnaJ heat shock protein family (Hsp40) member C30): ISO PMID:12073013
- Clip2 (CAP-GLY domain containing linker protein 2): ISO PMID:12195424; ISS from MouseDO

Genes annotated directly: ISS from MouseDO (4):
Lox, Fzd9, Src, Limk1
